Organism: Mus musculus
Source: singleCellBase
Tissue: Blood

Markers, PMID 33054971 (4):
- Foxa2 (forkhead box A2)
- Gata6 (GATA binding protein 6)
- Hnf4a (hepatic nuclear factor 4, alpha)
- Sox17 (SRY (sex determining region Y)-box 17)

Cell type: E-cpcs, Blood
Papers: GATA6 mutations in hiPSCs inform mechanisms for maldevelopment of the heart, pancreas, and diaphragm
